# SW620

Organism: Homo sapiens
Source: Harmonizome dataset GDSC Cell Line Gene Expression Profiles
Set type: cell line
Association: gene-cell line associations by differential expression of gene across cell lines
Measurement: gene expression by microarray

High expression (181):
RPAIN, ZNF195, ZNF202, EIF5A, LARP4, PCMTD2, DHX38, PQBP1, NAE1, IPO7, DKC1, EIF2S3, PCID2, NUDT13, BAIAP2L2, SCN5A, CBFB, MED17, ZNF212, GNL3L, NIP7, SUPV3L1, SSBP1, OGT, NOP16,
BRD7, RNF113A, SLC38A2, SHLD2, HP, C2CD5, ITPA, FGF3, TAS2R4, E2F4, UTP14A, LONRF3, CHIT1, PARG, CDK7, WDR74, PTCD2, IDH3B, MYH7B, DDX28, TFCP2, VPS26A, CUL4A, DDX50, ABCE1,
PPID, ADGRE2, AIFM1, CHST5, ZNF33B, SF3B3, LINC00869, ALDH18A1, SLC7A6, EIF4B, PSMF1, SLC35F2, NUDT4, ATMIN, MKKS, SLC16A1, WDR59, ASCL2, ASPSCR1, ADAT1, PPA1, ANAPC1, UPF3B, TIMM10B, LILRB5,
RAD51D, PCBD1, OBP2A, HBE1, POLR1F, HDAC4, DDX21, CDKN2B, IFT56, MON1B, PRMT5, API5, PROX1, STK38L, METTL16, IGFBP1, OSBP, NOL8, NUP98, PRMT3, TYW1, MPHOSPH6, CMAS, TERF2, TRAF5,
GLRX3, CBL, RFWD3, BMS1, SLC9D1, UXT, PHB2, SLC25A14, GHITM, NTSR1, MTREX, TFAM, EN2, CWF19L1, SSB, XCL1, TSR1, FAM149B1, MBTPS2, LIAS, MRPS17, PCF11, KARS1, ZNF480, OR3A2,
PPWD1, SLC38A1, CREBZF, DHODH, AK2, DDX3X, GAL, NET1, PCCA, TXNL4B, CSN1S1, SRSF8, MCAT, MYC, TRMT13, PHC3, RBM12, IPO5, OMP, TRIM10, ZNF214, GIGYF2, NELFCD, TAF1D, HSPA12A,
ATP6V0A4, SCRN3, CRBN, BTF3, MRPS33, PRKG2, ACTR3B, INHBB, EIF4G2, PSPN, HK3, FNDC3A, STT3A, RPP14, TAF12, TMX2, C1QBP, RASA3, UBE2D1, WAPL, PIGL, ODC1, MTHFS, STEAP1, LANCL2,
GFOD2, OXNAD1, ZFR, CRYBB2, CIAO2B, RIMBP2

Low expression (191):
TMED3 PMM1 ATP2B4 STS CACNA1A HCFC1R1 H2AC8 CALM3 TP53I11 CENPE LAX1 CIDEB PAF1 PAQR4 GSTM3 RABGGTA GPAA1 NUCB1 BCL3 SEPTIN7 TACC3 MAPK3 SLC28A1 AIM2 FLJ21369
TMEM163 ITGB8 BCKDK HGF NKIRAS2 GNG11 PAK4 AGER FZD7 TRANK1 SYNGR3 DLG4 AKAP7 HMOX1 SLCO2A1 PLA2G3 USP32 SRPX2 MINDY1 PYHIN1 GYS1 MARCHF2 CNP SULF1 STUB1
WASL PDCL ZNF14 UST PRAMEF5 RAB11B SIRPG RBMS3 GDF2 MC1R TRIM45 RAB14 MASP2 ABCA7 KLHL3 GTSE1 NDUFC1 USP18 IL1RN PBX2 CD68 IGFBP5 PUDP NXPH4 PGGHG
DNAH7 TMEM40 EVL EFEMP2 ALDH9A1 HERC5 HPCAL4 UBAP1 KCNH6 UNC93A RGS2 SNN PGLYRP4 PADI4 RAB5C CCL16 PITPNM1 COL5A1 EYA2 NPHS2 CTSF NRG2 FOXF1 H3C8 NTAN1
NFKB2 TGFB3 DLX5 HDHD3 USP27X REPS2 GM2A KIF5C MAP4K2 GMPPB NCAPH SCARA3 PAPPA2 APH1A PEX11B PRKCH ETFDH SLC7A7 CARHSP1 SPHK1 PGRMC2 USP20 FUT5 AURKC DCLRE1B
PNKP PDE4B ONECUT1 GDI1 LDB3 VPS28 ALPG PBXIP1 POLL PYY GSTM1 TWIST1 ARHGAP24 PTOV1 RGL2 LIMS2 CNPY3 MYO7B PIK3R3 SLC25A1 PCDHGB6 GPR3 DDT HMGCS1 BARD1
KLF7 NTRK1 PCDH7 TUBG1 COX5B SIX3 AP2S1 PRR11 GRIN1 SLC4A8 ARHGAP6 IFI16 CYSLTR1 AGT ADORA1 CALB2 RABAC1 ADH5 ARHGEF6 EGLN2 CALR CDH2 NECAB3 SCAPER NUCKS1
RAB27B KCTD12 PACRG EIF4ENIF1 CPS1-IT1 NT5DC2 CPB1 KIF2C GGCX SERPIND1 NEK2 TFEB MYBPC1 PIP5K1B PSMB4 ZNF264
